Organism: Nakaseomyces glabratus CBS 138
Source: Gene Ontology annotations
Aspect: molecular function
Evidence codes: IEA electronic annotation

Genes annotated directly (3):
- AHP1: enables, IEA
- CAGL0I00242g: enables, IEA
- CAGL0I00264g: enables, IEA

GO term: glutathione peroxidase activity
Catalysis of the reaction: 2 glutathione + H2O2 = oxidized glutathione + 2 H2O.
Identifier: GO:0004602
Parent terms: is a peroxidase activity
